Organism: Homo sapiens
Source: ChIP-Atlas target genes
Method: ChIP-seq peaks within 5 kb of the transcription start site, averaged over public experiments; at most 1,000 genes are listed

Genes ranked by mean peak score (636):
WDR74, TMEM107, SIRT4, DNAJB4, PTPN6, C12orf57, MTRNR2L1, UBC, EGR1, POLDIP3, RPS11, RPL13A, NPAS4, JUN, FRG2C, DUX4, ZC3H10, RPL41, SCRIB, ALDH3B1, PARP2, POLG2, ID1, FOS, H2BC5,
H1-4, CCDC80, MPDU1, LOC100996842, CD68, DUSP1, RPL10, CXCL2, TTI2, CCN1, ZNF367, HEXIM1, TNFRSF12A, THOC6, HCFC1R1, TOB1, KRABD2, SETD5, SPHK2, RPL18, SACK1E, ZNF574, TLCD2, IER3, FLOT1,
TYW2, ZBTB4, SLC35G6, POLR2A, FTL, STX10, IER2, CD79A, TMSB10, POLR3E, H4C5, H1-2, FTH1, ZFP36, PLEKHG2, SNAPC5, P4HB, JUNB, TUBA1B, EIF1, FAM107B, RPS29, ATF4, NFKBIA, ID3,
TTYH2, PRKCG, USP17L5, USP17L30, USP17L29, USP17L28, USP17L27, USP17L26, USP17L25, USP17L24, GTPBP6, HES1, POLD1, NFILZ, SCAF1, RRAS, CCN2, ZCWPW1, MEPCE, FRG2, SPAG9, RHOB, CCDC200, CSKMT, C11orf98,
H2BC4, H2AC6, PPP1R15A, PLEKHA4, TMSB4X, RPS23, ATP6AP1L, TUBB4B, CIMIP2A, TSLIG1, RBBP4, GDF15, SAV1, DOLPP1, RPS2, NDUFB10, SCAMP3, ACTRT3, HES7, H3C15, H3C14, H2AC19, H2AC18, ZNF34, RPL8,
MRPS18B, S100A6, WRAP53, TP53, H1-10, CCDC97, DYRK1B, SLC25A11, RNF167, PFN1, PDE4A, WDR38, RPL35, RCC1, RPL22L1, LENG9, COPS6, ZNF565, ZNF146, CDK5RAP2, TAGLN2, NAT10, PIP4K2B, GRAMD1A, UBE2M,
CHMP2A, H3-3B, FIBP, CCDC85B, ANXA8L1, PPP6R3, NR4A1, RPS13, PNPO, NFE2L1, KLHL11, FNBP4, SLC3A2, PTAR1, GPS2, EIF5A, DDIT4, RPS16, ARHGDIA, SPAAR, EID3, DENND3, TXNRD1, SRRT, MYADM,
CDIP1, PPIA, PCED1B, AMIGO2, ABCA7, RNF225, SPTY2D1, SLC35B2, PNRC1, SECISBP2, SYCE2, KMT2E, SUPV3L1, RPL17-C18orf32, RPL17, CCR7, C18orf32, GARIN5B, NUMBL, H1-3, SF3B3, MNT, COG4, UBB, USP3,
OVCA2, H3C13, H2BC18, RCCD1, RND1, SRSF2, MFSD11, ARID4A, KIF27, CENPA, PHF23, KLRC2, TLCD1, NEK8, TOB2, MT2A, EIF4A1, DVL2, GRAMD2A, LEKR1, LDHC, ZZEF1, CYB5D2, DDAH2, SERTAD1,
MAN2C1, ECT2, ERICH4, DMAC2, ALDH1A1, GAPDH, ZNF79, ITPKC, COQ8B, CDK12, TELO2, PTX4, NOP53, CDON, TUBB, SBNO1, CNOT3, SELENOH, FDXR, TM4SF4, BMAL1, KDM6B, H2AZ1, DNAJB14, SEC24C,
RPL15, NKIRAS1, GABPB2, SRP19, RPS20, HNRNPUL1, ZNHIT2, PTP4A1, FAU, SPEF1, H4C2, H4C1, SYVN1, IKBKG, G6PD, LSM12, G6PC3, NAGK, H4C3, H1-6, STAP2, MPND, MAZ, CSGALNACT1, ZNF598,
ZCCHC7, TMED1, AP3M2, MRPL53, MUC1, KRT18, KPTN, CHMP3, CFLAR, SPINK1, UNKL, DHX40, ANXA1, ZNF628, SLX4IP, MKKS, DDX42, CCDC47, SERTAD3, RAB11A, PRKRIP1, RPLP1, KCNC3, FUNDC2, F8,
VPS29, TULP3, RAD9B, FADS2, FADS1, ERLN, RBM3, ERGIC1, SRSF7, CWC25, GAGE1, MTRFR, VPS52, USP17L22, USP17L20, RPS18, MID1IP1, B3GALT4, RANBP2, POLR3D, CRADD, CD320, IMPDH2, RPL30, PGAP2,
SUMF2, RBMX, H2BC15, H2AC15, NARF, FAM53C, CDC25C, LOC389831, HBP1, PDK2, MORF4L1, LOC730098, ERRFI1, CCL27, RIN1, HES4, TRIM54, SLC30A3, PRAF2, DNAJC5G, RPL13, PCBP1, H2BC11, H2AC11, GRWD1,
WIPF2, SLC50A1, NTMT1, DPM3, RIT1, PPP1R27, PFKFB3, MCRIP1, CD2BP2, CDK5RAP3, TRIM7, TBCB, POLR2I, OVOL3, AKT2, TMBIM6, LUC7L3, NDUFA2, IK, NDUFV2, JPT1, H4C15, H4C14, GAGE7, GAGE6,
GAGE5, GAGE4, GAGE12I, GAGE12F, GAGE12B, FBRS, EIF4B, ARSD, GABARAP, TSPAN15, STK25, SNRPA, RPL36A-HNRNPH2, RPL36A, RBKS, ACTMAP, BTK, BORCS6, BABAM2, TLE3, ING4, C10orf143, SLC25A16, CXCL1, CLPX,
C1orf74, RAMAC, TFPT, TADA2A, PRPF31, ACACA, TSPAN31, H4C16, H2AJ, CATSPERG, CASC3, AGAP2, WBP1, INO80B, TRIM5, TRIM22, TAF9B, EGLN2, ECH1, CFAP418, TOMM40, EXOSC6, DHRS11, SNF8, FOSB,
TPSG1, TPSB2, SULT1A4, SULT1A3, FASN, TARBP2, TACO1, RPH3AL, MAP3K12, ZWILCH, RPL4, WSB1, PRKAR1B, ANAPC15, CUL7, AKR1E2, ULK1, SNAPIN, PRDX1, GPRC5B, TRMO, MALSU1, HNRNPA3, HBQ1, HBA1,
SNX22, FAM177A1, DHPS, PEX39, STRADA, SRSF3, NME1-NME2, NME1, LDLR, H4C8, RNH1, JUND, CXCL8, ARPC5L, USP32, TXN2, RAD23A, CUL9, SSC5D, NCAPD2, NAT14, MYL6, MRPL51, MRPL27, GPC1,
EME1, SRSF1, IL34, DNTTIP2, TRIM37, NUP205, NBR1, GTF2H2C_2, GTF2H2C, GTF2A1, CCDC34, LINC02902, ALDH3A1, USP48, SRSF5, PRKRA, PJVK, CYP24A1, ADNP, STAT3, SMG9, POGZ, GARIN4, CREM, UNK,
TBL1X, SMN2, SMN1, GSE1, CXCL5, SCN1B, MPV17, TBC1D15, LMLN, DRC9, CHD2, TM4SF20, PABPN1, NAA50, MDM4, DRC4, DGCR8, DBNDD1, ATP6V1A, TAF1D, RETREG2, CNPPD1, BKGD, BRCA1, ARL6IP1,
TEN1, POLB, HIRIP3, ACOX1, S100A2, ISL2, BMERB1, SNRPB2, SIRT3, RDH5, RAB4B, PSMD13, NXT1, MIA, ITGA7, H2BC21, H2AC21, H2AC20, GFUS, BLOC1S1, MRPL15, CNOT1, ARHGAP39, XPO1, SFT2D2,
MKLN1, ZNF497, TRIM25, SH2D6, RBM12, N4BP1, CYRIB, CPNE1, ACP4, VPS28, TSTD2, SMNDC1, PAN2, NCBP1, IRF2BP2, IL23A, CCAR2, C8orf58, LSM4, HPS6, AVPI1, PDE4D, LYRM1, KRT8, KLF6,
DCUN1D3, SIAH1, PRMT5, PRKAG1, PIGO, LUC7L2, KLHL15, POFUT4, FMC1-LUC7L2, FMC1, ALDH3A2, SLC25A19, HMGB2, YIPF4, TNFAIP1, SSBP4, IFT20, FGL1, COPZ1, RRM2, PTGR2, MMP24OS, MMP24-AS1-EDEM2, LMAN2, RANGRF,
MRC2, MEIS1, DPY19L4, PRPSAP2, PHF1, APEH, RPLP2, RAN, B3GAT3, SLC27A4, SLC16A13, RHNO1, LRRC24, FOXM1, C8orf82, BBC3, ANXA2, SLC33A2, ARIH1, UCKL1, ATP5MF-PTCD1, ATP5MF, ATAT1, MOV10, PIH1D1,
ALDH16A1, ACYP2, FASTKD4, RBM25, FDX2, DNAJA2, SCFD1, SEC31A, NFX1, ZBTB45, EGFR

Factor: HOXA7 (homeobox A7)
